Organism: Homo sapiens
Source: ENCORI (starBase), predicted sites supported by Argonaute CLIP-seq

Targets (580):
SIT1, GNS, FAIM2, RNF24, KRT80, KDM2A, CTTNBP2NL, SLC16A2, RC3H2, HLA-C, LDLR, MEAF6, USP54, MAP3K7, DHDDS, IL17RD, MTCL2, NFATC2, PTP4A1, STK4, MATR3, MAPK1, ZHX3, BBC3, FAM222B,
GXYLT1, TANC2, SLC2A10, ITM2B, GNAQ, DYRK1B, GMEB1, CAMK4, ERC1, ZNF207, IL6R, GGA2, CDON, RNF152, SKIC3, NFIC, TMF1, NES, CCNT2, SMG7, JAK3, DST, DIXDC1, SEMA4D, DAAM2,
MYADM, TMED10, TNRC6B, CTH, CORO2B, PLXNA2, VKORC1L1, KBTBD6, TSPAN13, ARRB1, NCOA7, CELSR2, ZMYND11, TET3, DCP2, CDK1, NUAK2, SNX13, KPNA6, MEX3C, ZBTB16, CHKA, MTPAP, FGD6, ZNF445,
GRHL2, KRAS, DPY19L4, PTPRE, MIEF1, RFLNB, TIMP3, TNFRSF10D, MED14, TAF1, SLC39A3, TRIM22, CREBZF, VASH1, HMGA2, PDE3A, PPP2R1B, STOX2, GSTA4, ARHGEF1, SENP2, SWAP70, RAP2B, STARD4, MAF,
HIP1, CCND1, CA12, CBFB, KLHL8, SSH2, COL12A1, ADAT1, TECPR2, FNDC3B, FUT4, PHF21A, CTTN, SLC35A4, DMXL1, IGF2, ASPH, SLC35B4, SAMD8, UPF2, UVRAG, POU2F1, RMND5A, SFXN1, RBL1,
IAPP, CA2, MANEA, DOLPP1, TMEM167B, TPM3, CDR2L, BSN, MAPRE2, AFDN, VANGL2, TMEM214, SMC2, USP37, TAF8, SKP1, MGAT5, SLC17A5, ABL2, C1RL, AFF1, TATDN2, CACUL1, PPP2R5E, LASP1,
BLMH, PGPEP1, ABI2, AL445524.2, EIF2AK2, PDIA6, MSI2, PDXK, PLAGL2, IGFBP5, AICDA, RAP1GDS1, TCTA, COL5A2, PHAX, CYBRD1, CREB1, AKAP13, CYB5B, KLC2, CTSB, RAP1GAP2, ZYG11B, EDEM1, MYO1B,
KMT2D, DSTYK, CASP2, RFWD3, FOXRED2, IGF1R, VPS72, BAZ2A, SOX5, SLC39A10, C1orf198, MCCC2, PHTF2, SERPINE1, HMG20A, SH3PXD2A, FGF1, CPEB2, STRIP1, KLF3, CLVS1, DENND5B, PSD3, CLTA, TMEM167A,
LRP12, TRIM44, SECISBP2L, FSTL1, KPNA1, ZNF599, SLC1A3, MOXD1, MOCS2, RICTOR, NRAS, NUCKS1, ABHD17B, TRAM2, SYNJ2BP, NUMB, GLI3, GALNT17, STUB1, TMEM245, JARID2, ARHGEF40, COTL1, MDFIC, UTP14C,
URB1, TBL1XR1, CPOX, TSKU, SLC30A1, TRIB1, CLEC16A, PREPL, GLS, MFAP3, ATG2B, CMBL, DBT, FAM168A, ARFGEF2, PTPN11, NR1D2, ALS2, TM2D2, PRKX, ZBTB34, DDI2, SMARCD2, PTGES3, ZNF746,
GSR, NOVA2, DNMT3A, GABARAPL1, NTRK2, ATP6V1A, UHMK1, TMED5, TIA1, FAF2, ARHGAP18, POLDIP3, TEAD1, YARS1, SLC16A14, SVIL, ZKSCAN8, TP53, MED21, CAVIN1, TMEM43, PPA2, DNAJB1, ZBTB4, WDR36,
MTPN, NCAPD2, SIKE1, STXBP1, MRPL30, USP42, SORBS2, RPS6KC1, ASH1L, CTNND1, CPSF2, FAM168B, SOS1, YWHAQ, QNG1, TMEM41B, USP13, IGF2BP1, SACK1H, ZNF592, ARID3B, C12orf76, IFIT3, WBP1L, JAGN1,
CDK6, ERCC6, ZNF652, MARCKS, APOBEC3C, PACS1, IGF2BP2, FAM81A, S100A11, SMNDC1, SCML1, BAG3, TARDBP, RASGEF1B, ZDHHC9, AMOTL1, KLF12, SLC25A13, SLC38A2, SMAD3, RCOR1, H4C5, ARCN1, OGFOD1, TET1,
CXXC5, TNFRSF1B, PAWR, PPM1A, INO80, EPG5, CBL, NECTIN3, CSNK1G3, PKD2, GPRC5A, JOSD1, ZNF460, RRM2, NECAP1, RHOU, VAPB, NDFIP1, EPM2AIP1, GNG12, USP24, SCN4B, HAS3, ABHD2, RRP7A,
ALDH1L2, UBE2E3, PROSER3, NDUFS1, NFYB, UCK2, ARHGAP29, DEGS1, ZBTB6, GSK3B, FSCN1, CAND1, CEP350, TNS3, NUDT16, UBXN2B, ARFGAP3, SLC5A3, TMEM127, LAMP2, ALG11, DRAM1, AHDC1, AP001931.2, AKAP6,
ONECUT2, PDLIM5, BSDC1, ZFP91, SIRPA, ATP11C, MBTD1, ELK4, POFUT4, SLC35B2, STRN, WWC3, RARG, SOBP, AL135905.2, RAB22A, RRAGD, MYORG, KIAA0319L, MEF2C, AMER1, TPP1, PURA, ADAM10, YIF1B,
TTC7A, UBE2R2, MARCHF5, DTX3L, PTEN, RBM27, HYOU1, BMPR2, DDAH1, TENT4B, FAR1, ZFP36L1, RSRC2, CACNA1E, VBP1, CDH1, GABRB3, UBFD1, RASAL2, RER1, RNF11, ANKS6, RAB7A, KLB, EEA1,
KCMF1, EGLN1, MOGS, SLC7A11, GCNT2, COG5, PLPBP, NPTX1, TOLLIP, TICRR, HOXA7, BPNT2, HNRNPC, RCC2, SFMBT2, LARP1, GAB2, MEGF9, DDX6, OAF, DYNLL2, DPYSL3, BCAT1, INPP5K, TTYH3,
AP2B1, C1D, HPSE, USP40, VCF1, NXF1, CHST3, SVIP, ATF7, POLR3E, JPH1, COL21A1, SEMA5A, TRAPPC8, RBM24, MTMR3, ERBB3, CNIH4, ENSA, SELENOT, CCDC25, ORAI2, THBS1, RAB6B, MEX3B,
CDC42BPA, TCEAL9, QKI, ITGA6, EEF2K, PAQR3, ITGB8, VHL, RAD18, PPP2CB, INO80D, PC, SLC20A1, CASP8, CREB5, SAMD4A, TOB2, C5orf24, GOLM1, UBE2E1, HLA-B, RPL37, ACVR1B, SRGAP1, PNKD,
IFNAR1, LAMC1, PHACTR4, LRP10, SP3, ITGA2, ZKSCAN1, ZBTB44, RIMS3, PNPO, VMP1, CHEK1, ZSCAN12, GATM, PRRC1, C9orf40, HOXA5, HIPK2, STMN3, GALC, SEPTIN3, LMO4, LRRC8B, PPP1R16B, LIMS1,
YPEL1, PTGS2, SEPTIN11, CBX5, COPA, DCAF10, TNRC6A, MRPS21, THY1, SDC3, ENPP1, GNPNAT1, ADI1, LIFR, SLC71A2, RDH10, MAP3K2, SON, STX7, ZNF276, TPM4, ZNF81, H2AZ2, AHCYL1, SLC25A25,
SLC1A2, ZCCHC14, NEXMIF, DIP2B, ZFP36L2, TMEM33, TUBB6, HSPB7, TTPAL, TOMM40, VPS13B, CDH5, WASHC4, NYNRIN, LARP4, SYK, PGK1, CMPK1, SLC35E1, AC132217.2, MAVS, FRS2, ZNF618, CCDC97, DAPK1,
RLIM, PHF6, AIF1L, AGO1, CRCP

microRNA: hsa-miR-6088
